megaloblastic anemia
Caenorhabditis elegans, Alliance of Genome Resources disease annotations

A macrocytic anemia that is characterized by inhibition of DNA synthesis during red blood cell production.

Identifier: DOID:13382
Synonyms: megaloblastic anaemia; megaloblastic anemias; recessive hereditary megaloblastic anaemia 1
Parent terms: is a macrocytic anemia
Child terms with annotated genes: combined immunodeficiency and megaloblastic anemia with or without hyperhomocysteinemia (1); thiamine-responsive megaloblastic anemia syndrome (3); Homocystinuria-Megaloblastic Anemia (1)
Evidence codes: IEA electronic annotation

Associated genes (3):
- amn-1 (Protein amnionless): implicated via orthology, IEA based on AMN (Hsa)
- dhfr-1 (Putative dihydrofolate reductase): implicated via orthology, IEA based on DHFR (Hsa)
- folt-1 (Folate transporter 1): implicated via orthology, IEA based on SLC19A1 (Hsa), SLC19A2 (Hsa)

Further genes annotated to more specific terms (4):
K07E3.4, folt-2, folt-3, mtrr-1
